deoxyinosine catabolic process
Caenorhabditis elegans, Gene Ontology annotations

The chemical reactions and pathways resulting in the breakdown of deoxyinosine, hypoxanthine deoxyriboside.

Identifier: GO:0006149
Synonyms: deoxyinosine breakdown; deoxyinosine catabolism; deoxyinosine degradation
Parent terms: is a deoxyinosine metabolic process; is a 2'-deoxyribonucleoside catabolic process; is a purine deoxyribonucleoside catabolic process
Aspect: biological process
Evidence codes: IBA biological aspect of ancestor

Genes annotated directly (1):
- pnp-1 (Purine nucleoside phosphorylase): involved in, IBA
